Organism: Xenopus laevis
Source: Alliance of Genome Resources disease annotations
Evidence codes: IEA electronic annotation

Associated genes (2):
- hspd1.L (heat shock protein family D (Hsp60) member 1 L homeolog): implicated via orthology, IEA based on HSPD1 (Hsa)
- hspd1.S (heat shock protein family D (Hsp60) member 1 S homeolog): implicated via orthology, IEA based on HSPD1 (Hsa)

Disease: hereditary spastic paraplegia 13
A hereditary spastic paraplegia that is characterized by a pure form of the disease with late onset and has material basis in mutation in the HSPD1 gene on chromosome 2q33.
Identifier: DOID:0110766
Synonyms: autosomal dominant spastic paraplegia 13; SPG13
Parent terms: is a autosomal dominant disease; is a hereditary spastic paraplegia
